Organism: Mus musculus
Source: miEAA, GO Annotations indirect mature

microRNAs (9):
- mmu-miR-129-5p
- mmu-miR-1897-5p
- mmu-miR-27a-3p
- mmu-miR-362-5p
- mmu-miR-378b
- mmu-miR-501-5p
- mmu-miR-541-5p
- mmu-miR-687
- mmu-miR-9-5p

microRNA set: negative regulation of calcium-independent cell-cell adhesion (GO:0051042)
